Set: LINC01442
Species: Homo sapiens
Database: Enrichr library lncHUB lncRNA Co-Expression
Set type: genes whose expression correlates most with the named gene across public RNA-seq samples
Resource: https://amp.pharm.mssm.edu/lnchub/

Genes (100):
- USP17L11 (ubiquitin specific peptidase 17 like family member 11)
- OR5AR1 (olfactory receptor family 5 subfamily AR member 1)
- CLEC4D (C-type lectin domain family 4 member D)
- OR1S2 (olfactory receptor family 1 subfamily S member 2)
- DCAF4L2 (DDB1 and CUL4 associated factor 4 like 2)
- USP17L27 (ubiquitin specific peptidase 17 like family member 27)
- L1TD1 (LINE1 type transposase domain containing 1)
- OR2F2 (olfactory receptor family 2 subfamily F member 2)
- ZNF490 (zinc finger protein 490)
- POU5F1B (POU class 5 homeobox 1B)
- RBMXL3 (RBMX like 3)
- CPEB1 (cytoplasmic polyadenylation element binding protein 1)
- ZNF716 (zinc finger protein 716)
- TAS2R16 (taste 2 receptor member 16)
- USP17L15 (ubiquitin specific peptidase 17 like family member 15)
- NANOS3 (nanos C2HC-type zinc finger 3)
- AEN (apoptosis enhancing nuclease)
- OR6F1 (olfactory receptor family 6 subfamily F member 1)
- DAZL (deleted in azoospermia like)
- LITAFD (LITAF domain containing)
- RNF17 (ring finger protein 17)
- SLC2A14 (solute carrier family 2 member 14)
- USP17L23 (ubiquitin specific peptidase 17 like family member 23)
- TCL1A (TCL1 family AKT coactivator A)
- USP17L10 (ubiquitin specific peptidase 17 like family member 10)
- OR8D4 (olfactory receptor family 8 subfamily D member 4)
- MMP25 (matrix metallopeptidase 25)
- MRGPRG (MAS related GPR family member G)
- KHDC3L (KH domain containing 3 like, subcortical maternal complex member)
- CIMAP1A (ciliary microtubule associated protein 1A)
- TUBB8B (tubulin beta 8B)
- OR10C1 (olfactory receptor family 10 subfamily C member 1)
- NANOGP8 (Nanog homeobox retrogene P8)
- USP17L19 (ubiquitin specific peptidase 17 like family member 19)
- OR14J1 (olfactory receptor family 14 subfamily J member 1)
- SPMIP9 (sperm microtubule inner protein 9)
- OR4X1 (olfactory receptor family 4 subfamily X member 1)
- TSPYL6 (TSPY like 6)
- PHTF2 (putative homeodomain transcription factor 2)
- PIM2 (Pim-2 proto-oncogene, serine/threonine kinase)
- ERCC6L (ERCC excision repair 6 like DNA helicase)
- RBMXL2 (RBMX like 2)
- USP17L12 (ubiquitin specific peptidase 17 like family member 12)
- OR13C8 (olfactory receptor family 13 subfamily C member 8)
- ANHX (anomalous homeobox)
- DMRT1 (doublesex and mab-3 related transcription factor 1)
- TBPL2 (TATA-box binding protein like 2)
- OR5W2 (olfactory receptor family 5 subfamily W member 2)
- DDX4 (DEAD-box helicase 4)
- FAM124B (family with sequence similarity 124 member B)
- HDGFL1 (HDGF like 1)
- MYBL2 (MYB proto-oncogene like 2)
- ZAN (zonadhesin)
- USP17L24 (ubiquitin specific peptidase 17 like family member 24)
- HERC5 (HECT and RLD domain containing E3 ubiquitin protein ligase 5)
- VENTX (VENT homeobox)
- USP17L21 (ubiquitin specific peptidase 17 like family member 21)
- OR8U3 (olfactory receptor family 8 subfamily U member 3)
- OR8B12 (olfactory receptor family 8 subfamily B member 12)
- ZNF729 (zinc finger protein 729)
- HYAL4 (hyaluronidase 4)
- USP17L20 (ubiquitin specific peptidase 17 like family member 20)
- USP17L13 (ubiquitin specific peptidase 17 like family member 13)
- IQCF2 (IQ motif containing F2)
- OR4C16 (olfactory receptor family 4 subfamily C member 16)
- NR6A1 (nuclear receptor subfamily 6 group A member 1)
- USP17L17 (ubiquitin specific peptidase 17 like family member 17)
- DDX43 (DEAD-box helicase 43)
- GIP (gastric inhibitory polypeptide)
- ERVW-1 (endogenous retrovirus group W member 1, envelope)
- SOCS4 (suppressor of cytokine signaling 4)
- USP17L29 (ubiquitin specific peptidase 17 like family member 29)
- OR2AJ1 (olfactory receptor family 2 subfamily AJ member 1)
- USP17L22 (ubiquitin specific peptidase 17 like family member 22)
- NLRP9 (NLR family pyrin domain containing 9)
- POU5F1 (POU class 5 homeobox 1)
- USP17L28 (ubiquitin specific peptidase 17 like family member 28)
- ZFP42 (ZFP42 zinc finger protein)
- POU2AF2 (POU class 2 homeobox associating factor 2)
- USP17L18 (ubiquitin specific peptidase 17 like family member 18)
- SLC66A3 (solute carrier family 66 member 3)
- USP17L5 (ubiquitin specific peptidase 17 like family member 5)
- TCL1B (TCL1 family AKT coactivator B)
- OR10AG1 (olfactory receptor family 10 subfamily AG member 1)
- IQCF1 (IQ motif containing F1)
- USP17L30 (ubiquitin specific peptidase 17 like family member 30)
- PIWIL2 (piwi like RNA-mediated gene silencing 2)
- MKRN1 (makorin ring finger protein 1)
- LUZP4 (leucine zipper protein 4)
- ZNF705D (zinc finger protein 705D)
- USP17L26 (ubiquitin specific peptidase 17 like family member 26)
- OR1S1 (olfactory receptor family 1 subfamily S member 1)
- IL12B (interleukin 12B)
- IFNA4 (interferon alpha 4)
- DCAF4L1 (DDB1 and CUL4 associated factor 4 like 1)
- OR5A2 (olfactory receptor family 5 subfamily A member 2)
- C19orf85 (chromosome 19 open reading frame 85)
- USP17L25 (ubiquitin specific peptidase 17 like family member 25)
- OR6K6 (olfactory receptor family 6 subfamily K member 6)
- WNT8A (Wnt family member 8A)
